Organism: Mus musculus
Source: singleCellBase
Tissue: Colon

Markers, PMID 30270042 (2):
Gfap, S100b

Markers, PMID 33306673 (1):
S100b

Cell type: Glial cells, Colon
Papers: Structural Remodeling of the Human Colonic Mesenchyme in Inflammatory Bowel Disease | Distinct populations of crypt-associated fibroblasts act as signaling hubs to control colon homeostasis
